# MP_ABNORMAL_SPERMATOGONIA_PROLIFERATION

Organism: Mus musculus
Source: MSigDB 2026.2.Mm, Mammalian Phenotype Ontology

anomaly in the proliferation of the spermatogonial stem cells either due to abnormal mitosis or apoptosis

Members (26):
- Bmp8b (bone morphogenetic protein 8b)
- Brip1 (BRCA1 interacting protein C-terminal helicase 1)
- Cirbp (cold inducible RNA binding protein)
- Cit (citron)
- Dazap1 (DAZ associated protein 1)
- Eif2s3y (eukaryotic translation initiation factor 2, subunit 3, structural gene Y-linked)
- Etv5 (ets variant 5)
- Fshr (follicle stimulating hormone receptor)
- Kit (Kit proto-oncogene receptor tyrosine kinase)
- Knstrn (kinetochore-localized astrin/SPAG5 binding)
- Lancl1 (LanC (bacterial lantibiotic synthetase component C)-like 1)
- Mast4 (microtubule associated serine/threonine kinase family member 4)
- Nr1h2 (nuclear receptor subfamily 1, group H, member 2)
- Nxf2 (nuclear RNA export factor 2)
- Patz1 (POZ (BTB) and AT hook containing zinc finger 1)
- Pik3cb (phosphatidylinositol-4,5-bisphosphate 3-kinase catalytic subunit beta)
- Pramel1 (PRAME like 1)
- Pramel13 (PRAME like 13)
- Ranbp9 (RAN binding protein 9)
- Rpl39l (ribosomal protein L39-like)
- Taf4b (TATA-box binding protein associated factor 4b)
- Tsc22d3 (TSC22 domain family, member 3)
- Tspyl5 (testis-specific protein, Y-encoded-like 5)
- Vrk1 (vaccinia related kinase 1)
- Zbtb16 (zinc finger and BTB domain containing 16)
- Zglp1 (zinc finger, GATA-like protein 1)

Exact source: MP:0002685
